MSANTD1 (Myb/SANT DNA binding domain containing 1)
Homo sapiens, ChEA3 tissue library, brain

Content: genes co-expressed with the factor in samples of this tissue

Co-expressed genes (300):
RP3-461F17.2, PSMA2P1, CYP4F24P, NAA15, NIN, CLDN23, ITGA2, SERPINA10, CTD-2007H13.1, KCNA7, NIBAN3, ZNF569, IKZF3, KLRD1, RP11-629B11.4, PDILT, HCAR1, EHHADH, RPL7P28, TOGARAM2, NXNL2, RBM41, SHISAL2A, LAT2, GALR1,
CRX, CFAP69, GGT6, TCF23, TRAPPC3L, RP11-169L17.3, PTGIS, PHF3, TTL, SYNE2, TAF1, BBIP1, ZNF662, UGT2A1, RP1-138B7.6, UBTFL11, ZC3H11D, CTCFL, OPRD1, CCDC122, FER1L5, CCL28, EMX2, ANKLE1, OLA1P3,
F2RL3, GSDMA, SLC25A45, KCNE4, LDHAL6CP, KCNK6, RP11-386I23.1, MPV17L, AKR1B15, FBXO48, OTUD6A, ADGRE2, HTN3, ENPP7P4, SACK1F, GADL1, LINC02898, CA5A, MAB21L3, GTF2IP7, RPL7P1, RP11-124L9.2, S100A7A, RP11-286N22.8, INSL6,
AC093166.3, TNFRSF9, CKS2, INTU, ENPP7P8, AICDA, LRRC74B, DYNAP, ARHGAP15, UGT1A1, CATSPERB, CNOT2, KLHL6, RP11-568K15.1, PKD1L2, CLCN3P1, RP11-307A17.2, DNAH2, TMEM236, G6PC2, MYCBPAP, NOS1, SMG1P4, CLN3, AL365202.1,
GFI1B, NVL, ARID2, ADGRF1, POU2AF1, DELEC1, ZNF66, RP11-749H20.3, AC073333.1, USP12PY, CTD-2554C21.2, C2CD4A, MYLK3, PDE6A, TMEM78, GIMAP1, PTTG1, CCDC125, PLIN5, POLR2J3, KYNU, TMEM184A, SPN, ACKR2, BEND2,
AC008072.1, ACOT11, ARX, IL12RB1, RP11-12A20.7, TPTEP1, U82670.9, LST1, KIR3DX1, SLC25A16, MLANA, TTC34, SLFN12L, CYP2B7P, GCSAML, RP11-515E23.1, TMEM212, ZBTB25, MDM4, TEX35, TMEM81, ANKS4B, WTIP, PARP15, MIR1915HG,
DUOX2, MRLN, CYP4F8, SH2D3A, TIGD1, ALPK1, AEBP2, RP11-153M7.3, PRRG4, ATRX, TLK1, GIPR, HTN1, ACTG1P9, MEFV, GSDMB, HERC2P8, SLC6A4, ACAP1, UGGT2, SRFBP1, HERC2P5, SKINT1L, ACOXL, IYD,
CT55, ABCA9, TPH2, TPTE2P2, MARCKSL1P2, SPIB, SLC19A3, AMD1P4, HRG, SBSPON, DOCK8-AS1, FOXG1, TCAF2, CTC-281F24.3, CNOT9, ATP8B3, CFAP97D1, TRIM38, CYP1A2, ABO, ZNF471, PDCD4, TRA2A, CYSLTR1, RP11-455G16.1,
STRN3, GBP4, AMZ2P1, CELA2A, NECTIN4, ZNF969P, NAB1, GVQW1, RP11-453N18.1, C6orf132, RP11-551L14.4, XAF1, HTRA4, LILRA2, REXO1L1P, KDM5A, ATP10B, RNF125, XPNPEP3, ERVW-1, CA1, CYP27C1, TRIM73, CLLU1, GSTO2,
PEAK3, UVSSA, TECRL, CCDC90B, IL15, TRIM4, C14orf93, CIROZ, CFAP74, AGO2, CCNB3P1, ZNF713, CASP10, GRAMD4P3, C4orf36, RGPD5, CASP14, ITK, IQANK1, RDH16, HNRNPA1P54, ABCA6, ZNF154, SIGLEC11, ESR2,
PPP6R3, FCRL2, SHISA9, C2orf81, ARIH2OS, RP11-619A10.1, WDPCP, ZNF556, NPAP1, FCRL5, TSLIG3C, CLN5, SLC6A14, ANKRD44, AC008565.1, PBOV1, AP1S3, PCDHA4, ZBTB8B, CDH17, MBD5, USP9YP3, C5AR1, PCDHGA8, CPSF3,
AP002962.1, SHC4, EVI5, LECT2, HELB, MTND2P5, CTB-52I2.4, AADACL3, ID4, ZNF774, FBXW12, IZUMO2, STK3, FMO5, CCDC169, SCART1, NOL11, ANKRD20A19P, C2, SFXN2, LDHC, CCDC81, RP11-402K9.1, MOGAT3, KLF8
